Rheaume Et al.Nat Commun.25 Retina Mouse
Mus musculus, Enrichr library CellMarker 2024

Set type: marker genes of a cell type
Resource: http://bio-bigdata.hrbmu.edu.cn/CellMarker/

Genes (29):
Aldh1a1, Angptl2, Ankrd6, Apex1, Baiap3, C1ql1, Chodl, Cyp1b1, Fgf14, Foxo1, Gldn, Gna14, Gsta4, Ifitm10, Igf2, Khsrp, Map3k6, Nppa, Nr4a3, Plekha2, Prm1, Prr33, Rasgrp1, Rerg, Tcf24,
Trabd2b, Trpm2, Wnt4, Xylt1
